# A431 Secretory S3 30609389

Organism: Homo sapiens
Source: Enrichr library SubCell BarCode
Set type: proteins located in a subcellular compartment
Resource: http://www.subcellbarcode.org/

Genes (228):
ABCA7, ABHD16A, ACAA1, ACOT4, ACOT8, ACOX1, ACSL4, ADGRG1, AGRN, AIFM2, ALPP, APOB, APOL1, APP, ARHGEF3, ARID5A, ARL4A, ASAH1, ATRN, BAIAP2, BMP1, C2CD2L, C6orf89, CAT, CCDC134,
CCDC167, CDH13, CDKL5, CHID1, CLSTN3, CLU, CNP, COL18A1, COL4A1, COL4A2, COLGALT1, COQ3, CPZ, CREB3L2, CREB3L4, CROT, CRTAP, CRYBG1, CSPG4, CTSK, CUX1, CYP1B1, DAG1, DEF8, DLAT,
DLST, DNAJB11, DNAJB9, DNAJC10, DNAJC3, DOCK9, DPM3, ECI2, EDEM1, EDEM2, EFEMP1, EHHADH, EPHA4, ESYT3, EXPH5, F13A1, F8, FAT1, FAT2, FGFR1OP2, FGFRL1, FRAS1, FSTL1, FZD5, GLI4,
GPR137B, GRAMD1C, GRN, GRSF1, GSTK1, GTPBP2, HACD1, HPSE, HSD17B7, HSPA13, HTATIP2, HYAL2, INF2, INSIG1, JAG1, JPH1, KGD4, KHDC1, KLK5, KLK6, KLK8, LAMA3, LAMB3, LAMC2, LAT2,
LMLN, LOXL2, LTBP3, LTBP4, LTBR, MATN2, MEGF6, MEGF8, MIPOL1, MPRIP, MRM1, MRPL13, MRPL2, MRPL21, MRPL22, MRPL45, MRPL55, MRPS11, MRPS14, MRPS16, MRPS22, MRPS23, MRPS25, MRPS28, MRPS31,
MRPS34, MRPS35, MRPS5, MRPS7, MRPS9, MTERF3, MUC16, MUC20, MUC4, NEU1, NEXN, NHSL3, NICOL1, NIPAL3, NOA1, NOTCH3, NRP2, NRSN2, NTN4, NXPH4, OLFML2A, PAPLN, PATJ, PDGFB, PDGFC,
PDHX, PDIA5, PEX26, PHTF1, PHYH, PIGQ, PITPNM1, PKN3, PLAT, PLAU, PLEKHG3, PLEKHH3, PLOD3, PLP2, PNPLA2, POMT2, PPARGC1A, PPP1R15B, PPT2, PROCR, PRR11, PRRC2A, PSAP, PSKH1, PTGER4,
PTPN13, PTPN3, PTPRB, PXDN, RAB26, RAB34, RAI14, RARRES1, RECK, RHOA, RHPN1, RRAS, SCP2, SDF2, SDF2L1, SEMA3A, SEMA4F, SERPINE1, SHC1, SLC30A4, SLC39A11, SLPI, SNX11, SRC, SREBF2,
STX17, SYTL2, SYTL3, TAOK2, TAPBP, TC2N, TGFBR1, TGFBR2, THRAP3, THSD4, TINAGL1, TMCC1, TMEM38A, TMOD1, TMT1B, TMUB1, TNFSF10, TUSC3, TXNDC11, UGGT2, USP46, VEGFA, WDR45B, WDR87, WFDC2,
WNT7A, WWP1, ZNRF3
